# astral microtubule organization

Organism: Rattus norvegicus
Source: Gene Ontology annotations
Aspect: biological process
Evidence codes: IBA biological aspect of ancestor; IEA electronic annotation; ISO sequence orthology; ISS sequence or structural similarity

A process that is carried out at the cellular level which results in the assembly, arrangement of constituent parts, or disassembly of astral microtubules, any of the spindle microtubules that radiate in all directions from the spindle poles.

Genes annotated directly (8):
- Cep120 (centrosomal protein 120): acts upstream of or within, ISO
- Limk2 (LIM domain kinase 2): involved in, ISS; ISO
- Misp (mitotic spindle positioning): involved in, IEA; ISO
- Numa1 (nuclear mitotic apparatus protein 1): involved in, IEA; ISO
- Rab11a (RAB11a, member RAS oncogene family): involved in, IEA; ISO
- Tacc2 (transforming, acidic coiled-coil containing protein 2): acts upstream of or within, ISO | involved in, IBA
- Tacc3 (transforming, acidic coiled-coil containing protein 3): acts upstream of or within, ISO | involved in, IBA
- Tppp (tubulin polymerization promoting protein): involved in, ISS; IEA; ISO

Genes annotated directly: involved in, ISO (6):
Pde4dip, Kpnb1, Clasp1, Dlg1, Plk1, Ezr

Further genes annotated to more specific terms (1):
- Cpap (centrosome assembly and centriole elongation protein)

Identifier: GO:0030953
Synonyms: astral microtubule organisation
Parent terms: is a spindle organization; is a cytoplasmic microtubule organization
Child terms with annotated genes: astral microtubule nucleation (1)
